Kinase: MAP3K14 (mitogen-activated protein kinase kinase kinase 14)
Species: Homo sapiens
Database: KEA3, Cheng.KSIN library
Content: kinase-substrate interactions compiled by Cheng and colleagues

Substrates (13):
HLCS NFKB2 MLX IKBKB MAP4K5 CHUK RPS6KA2 MBNL3 CAMK2A VHL GRK5 NEUROD1 NFKBIA
